Set: level of protein expression variant WBPhenotype:0001400
Species: Caenorhabditis elegans
Database: WormEnrichr library RNAi Phenotypes WormBase 2018
Set type: genes associated with a phenotype

Genes (31):
nekl-2, rbm-25, alx-1, rbm-39, taf-5, Y19D2B.1, tba-4, hmgs-1, gld-1, tbb-2, ncbp-1, xpo-1, let-526, dnc-1, swt-4, sop-2, alg-1, cdk-12, arf-1, mec-7, Y51H7C.9, dpy-21, eif-6, hpr-9, tbb-1,
atg-3, Y53G8AR.9, sft-4, cogc-4, prp-18, bcl-11
